# ENNIATIN B

Organism: Homo sapiens
Source: DGIdb

Targets (4):
- IDH1 (isocitrate dehydrogenase (NADP(+)) 1): DTC
- SMAD3 (SMAD family member 3): DTC
- ATXN2 (ataxin 2): DTC
- NFE2L2 (NFE2 like bZIP transcription factor 2): DTC
